# histone H3K4 monomethyltransferase activity

Organism: Mus musculus
Source: Gene Ontology annotations
Aspect: molecular function
Evidence codes: EXP inferred from experiment; IBA biological aspect of ancestor; IEA electronic annotation; ISO sequence orthology; ISS sequence or structural similarity

Catalysis of the reaction: L-lysyl4-[histone H3] + S-adenosyl-L-methionine = H+ + N6-methyl-L-lysyl4-[histone H3] + S-adenosyl-L-homocysteine. This reaction is the addition of a single methyl group to the unmethylated lysine residue at position 4 of histone H3, producing histone H3K4me.

Genes annotated directly (4):
- Setd1a (SET domain containing 1A): enables, IEA; ISO
- Setd4 (SET domain containing 4): enables, EXP PMID:31376731; IEA
- Kmt2c (lysine (K)-specific methyltransferase 2C): enables, IEA; ISS; IBA; ISO
- Kmt2d (lysine (K)-specific methyltransferase 2D): enables, IEA; ISS; IBA; ISO

Genes annotated directly: enables, IEA; ISS; ISO (4):
- Setd1b (SET domain containing 1B)
- Kmt2b (lysine (K)-specific methyltransferase 2B)
- Setd7 (SET domain containing (lysine methyltransferase) 7)
- Kmt2a (lysine (K)-specific methyltransferase 2A)

Identifier: GO:0140945
Synonyms: histone H3K4 monomethylase activity; histone lysine N-monomethyltransferase activity (H3-K4 specific)
Parent terms: is a histone H3K4 methyltransferase activity
